Organism: Homo sapiens
Source: DSigDB
Evidence: ChEMBL activity

Targets (1):
- PPARG (peroxisome proliferator activated receptor gamma)

Compound: CHEMBL549351
